# Lymphocyte Lung Human

Organism: Homo sapiens
Source: Enrichr library CellMarker 2024
Set type: marker genes of a cell type
Resource: http://bio-bigdata.hrbmu.edu.cn/CellMarker/

Genes (20):
- NR2F2 (nuclear receptor subfamily 2 group F member 2)
- ZBTB16 (zinc finger and BTB domain containing 16)
- LYVE1 (lymphatic vessel endothelial hyaluronan receptor 1)
- MS4A1 (membrane spanning 4-domains A1)
- NKG7 (natural killer cell granule protein 7)
- FOXP3 (forkhead box P3)
- TEK (TEK receptor tyrosine kinase)
- TBX1 (T-box transcription factor 1)
- HOPX (HOP homeobox)
- CD38 (CD38 molecule)
- KDR (kinase insert domain receptor)
- CD4 (CD4 molecule)
- PROX1 (prospero homeobox 1)
- ACKR5 (atypical chemokine receptor 5)
- PDPN (podoplanin)
- NCR3 (natural cytotoxicity triggering receptor 3)
- HOXD3 (homeobox D3)
- FLT4 (fms related receptor tyrosine kinase 4)
- NR2F1 (nuclear receptor subfamily 2 group F member 1)
- CD8A (CD8 subunit alpha)
